GO term: negative regulation of protein K48-linked ubiquitination
Species: Sus scrofa
Database: Gene Ontology annotations
Description: Any process that stops, prevents or reduces the frequency, rate or extent of K48-linked ubiquitination, a protein ubiquitination process in which a polymer of ubiquitin, formed by linkages between lysine residues at position 48 of the ubiquitin monomers, is added to a protein. K48-linked ubiquitination targets the substrate protein for degradation.
Identifier: GO:0061944
Parent terms: is a regulation of protein K48-linked ubiquitination; is a negative regulation of protein polyubiquitination
Regulates: negatively regulates protein K48-linked ubiquitination
Aspect: biological process
Evidence codes: IEA electronic annotation; ISS sequence or structural similarity

Genes annotated directly (2):
- PPIA (peptidylprolyl isomerase A): involved in, ISS; IEA
- TRIM44 (tripartite motif containing 44): involved in, IEA
